NHERF family PDZ scaffold proteins (NHERF)
Homo sapiens, HGNC gene groups

References: PMID:26092975, PMID:23482569, PMID:28950951.

Identifier: HGNC group 2226

Members (4):
NHERF1, NHERF2, NHERF4, PDZK1
